Organism: Mus musculus
Source: Gene Ontology annotations
Aspect: biological process
Evidence codes: IBA biological aspect of ancestor; IEA electronic annotation; ISO sequence orthology; ISS sequence or structural similarity

Genes annotated directly (7):
- Ero1a: involved in, IEA; IBA
- Dnajc3 (DnaJ heat shock protein family (Hsp40) member C3): involved in, IBA
- Erp29: involved in, IBA
- P4hb (prolyl 4-hydroxylase, beta polypeptide): involved in, IEA; ISO
- Dnajc10 (DnaJ heat shock protein family (Hsp40) member C10): involved in, IEA; ISS; ISO
- Ero1b: involved in, IEA; IBA; ISO
- Agr2 (anterior gradient 2): acts upstream of or within, ISO PMID:31040128

GO term: protein folding in endoplasmic reticulum
A protein folding process that takes place in the endoplasmic reticulum (ER). Secreted, plasma membrane and organelle proteins are folded in the ER, assisted by chaperones and foldases (protein disulphide isomerases), and additional factors required for optimal folding (ATP, Ca2+ and an oxidizing environment to allow disulfide bond formation).
Identifier: GO:0034975
Synonyms: oxidative protein folding; protein folding in ER
Parent terms: is a protein folding
